# Autoinflammation with Pulmonary and Cutaneous Vasculitis

Organism: Homo sapiens
Source: Rat Genome Database disease ontology annotations
Evidence codes: IAGP association of genotype and phenotype

A disorder of immune dysregulation manifest as skin lesions (petechiae and purpura) appearing soon after birth followed by progressive pulmonary involvement causing restrictive lung disease and respiratory insufficiency. Caused by heterozygous mutation in the HCK gene on chromosome 20q11.

Genes annotated directly (1):
- HCK (HCK proto-oncogene, Src family tyrosine kinase): IAGP from ClinVar; IAGP from OMIM

Identifier: DOID:9005765
Synonyms: AIPCV; HCK-RELATED CONDITION
Parent terms: is a vasculitis; is a Hereditary Autoinflammatory Diseases
